microRNA set: Pdlim5
Species: Mus musculus
Database: miEAA, miRTarBase mature

microRNAs (2):
- mmu-miR-2136
- mmu-miR-3572-3p
